ZMYM6
Homo sapiens, miEAA, NPInter mature

microRNAs (14):
- hsa-miR-1197
- hsa-miR-129-5p
- hsa-miR-1298-5p
- hsa-miR-15b-5p
- hsa-miR-202-3p
- hsa-miR-30b-3p
- hsa-miR-323a-3p
- hsa-miR-329-3p
- hsa-miR-362-5p
- hsa-miR-4284
- hsa-miR-450a-1-3p
- hsa-miR-485-3p
- hsa-miR-497-3p
- hsa-miR-7-2-3p
